# CRAMP1

Organism: Homo sapiens
Source: miEAA, miRTarBase mature

microRNAs (60):
- hsa-miR-1-5p
- hsa-miR-1271-5p
- hsa-miR-1293
- hsa-miR-145-5p
- hsa-miR-149-5p
- hsa-miR-182-5p
- hsa-miR-186-5p
- hsa-miR-193b-3p
- hsa-miR-3064-5p
- hsa-miR-3127-3p
- hsa-miR-3183
- hsa-miR-323a-5p
- hsa-miR-3529-3p
- hsa-miR-3646
- hsa-miR-3675-3p
- hsa-miR-3690
- hsa-miR-371a-5p
- hsa-miR-371b-5p
- hsa-miR-372-5p
- hsa-miR-373-5p
- hsa-miR-4326
- hsa-miR-4483
- hsa-miR-454-5p
- hsa-miR-4642
- hsa-miR-4723-3p
- hsa-miR-4775
- hsa-miR-4794
- hsa-miR-490-3p
- hsa-miR-5093
- hsa-miR-5195-3p
- hsa-miR-5196-3p
- hsa-miR-526b-5p
- hsa-miR-548aj-5p
- hsa-miR-548f-5p
- hsa-miR-548g-5p
- hsa-miR-548x-5p
- hsa-miR-570-3p
- hsa-miR-579-3p
- hsa-miR-584-3p
- hsa-miR-590-3p
- hsa-miR-616-5p
- hsa-miR-619-3p
- hsa-miR-6504-5p
- hsa-miR-651-3p
- hsa-miR-664a-5p
- hsa-miR-664b-3p
- hsa-miR-6715a-3p
- hsa-miR-6715b-3p
- hsa-miR-6756-3p
- hsa-miR-6769b-3p
- hsa-miR-6780a-3p
- hsa-miR-6823-5p
- hsa-miR-6843-3p
- hsa-miR-6848-3p
- hsa-miR-6881-3p
- hsa-miR-7111-3p
- hsa-miR-877-3p
- hsa-miR-937-5p
- hsa-miR-942-3p
- hsa-miR-96-5p
